Organism: Rattus norvegicus
Source: Gene Ontology annotations
Aspect: molecular function
Evidence codes: IBA biological aspect of ancestor; IDA direct assay; IEA electronic annotation; ISO sequence orthology; ISS sequence or structural similarity

Genes annotated directly (4):
- Hsd17b10 (hydroxysteroid (17-beta) dehydrogenase 10): enables, IEA
- Hadha (hydroxyacyl-CoA dehydrogenase trifunctional multienzyme complex subunit alpha): enables, IDA PMID:1730633; IEA; ISS; IBA; 1 more
- Ehhadh (enoyl-CoA hydratase and 3-hydroxyacyl CoA dehydrogenase): enables, ISS; IEA; ISO
- Hadh (hydroxyacyl-CoA dehydrogenase): enables, IEA

GO term: long-chain (3S)-3-hydroxyacyl-CoA dehydrogenase (NAD+) activity
Catalysis of the reaction: a long-chain (3S)-3-hydroxy fatty acyl-CoA + NAD+ = a long-chain 3-oxo-fatty acyl-CoA + H+ + NADH. A long-chain fatty acid has an aliphatic tail containing 13 to 22 carbons.
Identifier: GO:0016509
Parent terms: is a (3S)-3-hydroxyacyl-CoA dehydrogenase (NAD+) activity
